# Singleton Merten Syndrome

Organism: Homo sapiens
Source: Rat Genome Database disease ontology annotations
Evidence codes: EXP inferred from experiment

Genes annotated directly (1):
- IFIH1 (interferon induced with helicase C domain 1): EXP from CTD

Further genes annotated to more specific terms (1):
RIGI

Identifier: DOID:9007304
Parent terms: is a muscular disease; is a osteoporosis; is a syndrome; is a aortic disease; is a dental enamel hypoplasia; is a Odontodysplasia; is a Vascular Calcification
Child terms with annotated genes: Singleton-Merten Syndrome 2 (1); Singleton-Merten Syndrome 1 (1)
